Mycobacterium sp. JS330: curated Gene Ontology annotations
Source: UniProt-GOA
Evidence codes: IDA direct assay

hydrolase activity, acting on acid anhydrides, in phosphorus-containing anhydrides (molecular function, GO:0016818)
- nnhA (2-nitroimidazole nitrohydrolase): enables, IDA PMID:15024014

hydrolase activity, acting on carbon-nitrogen (but not peptide) bonds (molecular function, GO:0016810)
- nnhA: enables, IDA PMID:21244596

nitroimidazole catabolic process (biological process, GO:0052804)
- nnhA: involved in, IDA PMID:21244596
